# r3 part of lateral pontine nuclei

Organism: Mus musculus
Source: Enrichr library Allen Brain Atlas
Set type: genes expressed above or below the brain average in a brain structure
Resource: http://www.brain-map.org/

Up-regulated or higher (301):
Zfp263, ZNF726, Fkbp11, Dhrs1, Adh7, Gfi1b, Snx8, Ly6g6d, Rtn2, Rfc3, Abcg2, Gfap, Col27a1, Mageh1, Slc28a2, Liph, Zfp750, Fez2, Ung, G3bp1, Rnf139, Nipsnap3a, Fcgr2b, Tnfsf14, Cox4i1,
Cisd2, Lmo1, Nat1, Lama1, Kat2b, Sstr1, Mfsd2a, Tnrc6a, Lipm, Glp1r, Tsfm, Unc119, Spp1, Nkain4, Tmem53, Notch3, Btn1a1, Cdcp2, Gtpbp10, Slc16a3, Mpv17l2, Slc26a11, Nlrp5, Atp6v0a1, Glyr1,
Retsat, Tor1aip2, Rbmx2, Slc22a12, Ovch2, Ndufb4, Papss1, Prokr2, Idh2, Odam, Gls, Fam98c, Ubxn8, Acrbp, Setbp1, Col9a1, Ggt1, Mep1a, Ptges3l, Dbt, Ythdf3, C11ORF84, Nab1, Esrrg, Rnase4,
Hook3, Aspn, Rbm17, Irx2, Parvg, Magt1, Tmem38b, Dusp19, Arrdc5, Tmc7, Upk1b, Accs, Bpifb6, Aarsd1, Tek, Iqcf5, Neurog1, Gfpt2, Acoxl, Sft2d2, Mab21l3, Egfl8, Gsdmd, Kdm4c, Neu2,
Nup42, Adamts2, Fars2, C12ORF50, Tmcc2, Il20ra, Steap3, Cplx4, Lair1, Mbtd1, Gsdme, Crtac1, Dnajc24, Ints9, Smad2, Scp2, TAS2R1, Cnn1, Naaladl2, Grin2d, Sdr39u1, Esco2, Tmem219, Mrpl12, Bcs1l,
Rida, Arhgap17, Gcgr, Shroom1, Tas1r1, Sytl4, Fstl1, Tnni3, Asgr2, Rrp12, APOBEC3B, Cd74, Xirp2, Serpini2, Mrps22, Emp3, Pou2af1, Phf23, Tle2, Pram1, Prr5, Trim39, Cd200r1, UGT2B28, Tcirg1,
Zfp770, Picalm, Ccl22, Hif3a, Wfdc1, Cyp1b1, Dpm3, Prrt4, Kash5, Strc, Nos2, Slamf7, Cfap68, Lmbr1l, Zfp661, Alg9, Matn1, Cpvl, C15ORF39, Ahnak, C19ORF81, Htr3b, Papln, Pglyrp2, Adamts1,
Fank1, Pcnp, Arhgap4, Fgfr1, Trmt6, Styxl1, Ccn4, Ccs, Tnfrsf17, Col12a1, Tmem80, Haus4, Elmo1, Haus8, Lrsam1, Wdr41, Tnn, Isg15, Wdr46, Cnga2, Fbxo32, Pold2, Tmem161b, Macrod1, Sbno2,
Enox2, Det1, HLA-A, Insl5, Ldlrap1, Med31, Oma1, Tars1, Krt14, Gabrp, Pms1, Plin4, Upf3b, Mettl14, Gpt, Tmem125, Lmo2, Slc17a2, C10ORF10, Spef1, Fam89b, Tasp1, Cav1, Nuak1, Plpp4,
Gfra4, Tigd3, Or51i1, Cdk2ap1, Ddt, Stk11ip, Mtrr, Lars2, St6galnac4, Elof1, Fam199x, Plin5, Mrps5, Gmppa, Crx, Pafah2, Cdh23, Mdk, Cela1, Trib3, Cthrc1, Rorc, Klhl24, Dll1, Rassf2,
Pik3c2g, ZNF35, Barhl1, Nek8, Itgb5, Rbbp8, Deptor, Carhsp1, Usp48, Emilin2, Dtymk, Dnajb8, Slc4a9, Aloxe3, Iapp, Ankrd61, Mrpl17, Rps13, Hoxc10, Topbp1, Abcc12, C6ORF211, Trip13, Vars1, Tap1,
Fbxl4, Pirb, Cdc42ep1, Slc16a1, Arg1, Rhog, Slc27a4, Cryba1, Bend5, Syt15, Bfar, Gtf2a2, Arrdc1, Kcne4, Adat2, Cabp2, Itpripl1, Caskin2, Zfp296, Letmd1, Lrfn3, Abca7, Ppih, Osbpl6, Nrg4,
Nek5

Down-regulated or lower (300):
Abcc4, Acap3, Acsl4, Adsl, Ahcyl1, Ajap1, Alas2, Amn1, Ankrd13d, Ankrd34a, Ankrd39, Ankrd46, Ankrd6, Anks1b, Aqp5, Arhgap20, Arhgap42, Astn1, Atp5f1a, Atp6v0a2, Atp8a1, Atxn7l1, Awat1, Bloc1s2, Bmp2k,
Bpnt1, Bpnt2, C12ORF57, C1ORF95, C2ORF44, Ca11, Cacna1g, Cacnb1, Camk1, Cbr4, Ccdc138, Ccdc47, Cdh13, Cdh18, Clk4, Clmn, Clstn2, Cog7, Coq9, Cpne7, Cpsf7, Csde1, Csmd3, Cwc22, Cyld,
D130043K22Rik, Dagla, Dctn4, Ddost, Dennd4c, Dip2a, Dlg2, Dlk2, Dnm1, Doc2b, Dpep2, Dpy19l3, Dtl, Dydc2, Eef2, Epgn, Epha6, Ergic1, Evl, Faf2, Fam167a, Fer1l5, Fgf13, Fgf14, Fggy,
Fhl1, Flrt3, Foxc1, Frmd4a, Fstl4, Fuca1, Fxr2, Fxyd6, Fxyd7, Gabbr1, Gabrg3, Gad2, Galnt14, Galntl6, Garnl3, Gas2l3, Gdpd1, Gemin6, Gen1, Glipr2, Gnl3l, Gpr162, Gpr35, Gprasp1, Gpx1,
Grem2, Gria1, Grm7, Haus6, Hnrnpc, Hoxc9, Hpcal4, Hps1, Hs6st2, Hspbap1, Hyou1, Idh3a, Ifit2, Ift88, Ikzf2, Il18rap, Il1rapl1, Il20, Il7r, INS, Itgae, Kcnk7, Khdrbs2, Klf6, Kremen1,
Kynu, L3mbtl3, Lancl3, Lilra5, Limd2, Lims2, Lmbrd2, Ly6g5b, Ly6h, Lypd1, Magel2, Man1b1, Marveld1, Matk, Med17, Morn4, Mro, Mrtfa, Msrb3, Mta1, Mtch1, Myo1e, Nalf1, Ndufs3, Nectin2,
Nell2, Nfya, Ngrn, Nlgn1, Nln, Nmral1, Nol4, Nrg3, Nt5dc3, Nwd1, Ocm, Olfm4, Oprk1, Or2b11, Or8d4, Otof, Park7, Pcdh17, Pcdhgb4, Pcdhgb5, Pcdhgb6, Pcdhgc4, Pds5a, Pea15a, Pex11b,
Pgrmc2, Phax, Pigm, Pigx, Pitx1, Plk5, Plxdc2, Pnma3, Pou5f2, Ppil1, Ppp1r11, Ppp6r3, Ppy, Pramel13, Prdm14, Prkcq, Prpsap1, Prrg3, Prss57, Psme1, Ptpra, Qpctl, Rab11b, Rab28, Rab3c,
Rbbp7, Rcn1, Rdh10, REG1B, Reps1, Rgn, Rims3, Rln1, Rnf215, Rnf7, Rph3a, Rpp40, Rprd1a, Rprm, Rps8, Rtl5, Rtn1, Rwdd2a, Rybp, S100pbp, Sdhb, Sema3g, Sema5a, Serac1, Serbp1,
Setdb1, Sh2b1, Sh2d7, Sh3pxd2b, Shank2, Shisa2, Shox2, Slc15a1, Slc16a13, Slc1a2, Slc1a5, Slc25a26, Slc26a7, Slc2a2, Slc35d3, Slc35f1, Slc35f3, Slitrk1, Slitrk3, Sncb, Sntg1, Snx30, Snx31, Snx33, Sorcs1,
Spata25, Spen, Sphkap, Spock3, Spred2, Sra1, Srek1, Ss18, St13, St8sia4, Stag3, STRA13, Susd4, Syde2, TAS2R10, Tcerg1, Tm2d2, Tmc4, Tmem108, Tmem11, Tmem201, Tmem68, Tmem91, Tmprss11e, Tnfaip8,
Tnnt2, Tollip, Topors, Trim14, Trp73, Uchl5, UTP14C, Utp6, Vangl1, Vash1, Vps36, Vrk1, Vwc2, Wdr77, Wipf2, Xkr9, Zbtb38, Zcchc18, Zeb1, Zfp451, Zfp641, Zfp664, Zmiz1, Zmym5, ZNF688
